Organism: Homo sapiens
Source: Enrichr library lncHUB lncRNA Co-Expression
Set type: genes whose expression correlates most with the named gene across public RNA-seq samples
Resource: https://amp.pharm.mssm.edu/lnchub/

Genes (100):
- CDPF1 (cysteine rich DPF motif domain containing 1)
- TMEM203 (transmembrane protein 203)
- DNLZ (DNL-type zinc finger)
- SUGP1 (SURP and G-patch domain containing 1)
- MBLAC1 (metallo-beta-lactamase domain containing 1)
- RNASEH2C (ribonuclease H2 subunit C)
- CCDC12 (coiled-coil domain containing 12)
- ENDOG (endonuclease G)
- ARIH2OS (ARIH2 opposite strand lncRNA)
- DXO (decapping exoribonuclease)
- NDUFS8 (NADH:ubiquinone oxidoreductase core subunit S8)
- SNRNP35 (small nuclear ribonucleoprotein U11/U12 subunit 35)
- LENG1 (leukocyte receptor cluster member 1)
- TSSC4 (tumor suppressing subtransferable candidate 4)
- DHPS (deoxyhypusine synthase)
- SMDT1 (single-pass membrane protein with aspartate rich tail 1)
- TZMP1 (transition zone microprotein 1)
- RNF25 (ring finger protein 25)
- MRPL28 (mitochondrial ribosomal protein L28)
- EXD3 (exonuclease 3'-5' domain containing 3)
- TRPT1 (tRNA phosphotransferase 1)
- INO80B-WBP1 (INO80B-WBP1 readthrough (NMD candidate))
- DPH7 (diphthamide biosynthesis 7)
- SURF2 (surfeit 2)
- MRPL41 (mitochondrial ribosomal protein L41)
- MRPL53 (mitochondrial ribosomal protein L53)
- PHPT1 (phosphohistidine phosphatase 1)
- TSR3 (TSR3 ribosome maturation factor)
- YJU2 (YJU2 splicing factor homolog)
- UCK1 (uridine-cytidine kinase 1)
- GPR137 (G protein-coupled receptor 137)
- WASHC1 (WASH complex subunit 1)
- ZNF688 (zinc finger protein 688)
- NAA38 (N-alpha-acetyltransferase 38, NatC auxiliary subunit)
- NDUFS7 (NADH:ubiquinone oxidoreductase core subunit S7)
- EME2 (essential meiotic structure-specific endonuclease subunit 2)
- PEX39 (peroxisomal biogenesis factor 39)
- ZNF446 (zinc finger protein 446)
- SPOUT1 (SPOUT domain containing methyltransferase 1)
- SSNA1 (SS nuclear autoantigen 1)
- ELP6 (elongator acetyltransferase complex subunit 6)
- SPSB3 (splA/ryanodine receptor domain and SOCS box containing 3)
- COQ4 (coenzyme Q4)
- HEXD (hexosaminidase D)
- ALKBH4 (alkB homolog 4, lysine demethylase)
- NDUFA11 (NADH:ubiquinone oxidoreductase subunit A11)
- POMT1 (protein O-mannosyltransferase 1)
- DMAP1 (DNA methyltransferase 1 associated protein 1)
- SWI5 (SWI5 homologous recombination repair protein)
- CCDC142 (coiled-coil domain containing 142)
- FMC1 (formation of mitochondrial complex V assembly factor 1)
- NPRL2 (NPR2 like, GATOR1 complex subunit)
- BRICD5 (BRICHOS domain containing 5)
- ATP5F1D (ATP synthase F1 subunit delta)
- HDGFL2 (HDGF like 2)
- CUEDC2 (CUE domain containing 2)
- PAXX (PAXX non-homologous end joining factor)
- PTOV1 (PTOV1 extended AT-hook containing adaptor protein)
- ELOB (elongin B)
- MRPL54 (mitochondrial ribosomal protein L54)
- PNKP (polynucleotide kinase 3'-phosphatase)
- SH2B1 (SH2B adaptor protein 1)
- REX1BD (required for excision 1-B domain containing)
- POP5 (POP5 ribonuclease P/MRP subunit)
- MBD3 (methyl-CpG binding domain protein 3)
- GADD45GIP1 (GADD45G interacting protein 1)
- USP20 (ubiquitin specific peptidase 20)
- C19orf25 (chromosome 19 open reading frame 25)
- ANAPC2 (anaphase promoting complex subunit 2)
- BAD (BCL2 associated agonist of cell death)
- EDF1 (endothelial differentiation related factor 1)
- ARL6IP4 (ARF like GTPase 6 interacting protein 4)
- MIGA2 (mitoguardin 2)
- ZNHIT2 (zinc finger HIT-type containing 2)
- SURF1 (SURF1 cytochrome c oxidase assembly factor)
- FBXL15 (F-box and leucine rich repeat protein 15)
- TMEM222 (transmembrane protein 222)
- SCAND1 (SCAN domain containing 1)
- MED27 (mediator complex subunit 27)
- TMEM42 (transmembrane protein 42)
- WDR83 (WD repeat domain 83)
- NUBP2 (NUBP iron-sulfur cluster assembly factor 2, cytosolic)
- FDX2 (ferredoxin 2)
- OGFOD2 (2-oxoglutarate and iron dependent oxygenase domain containing 2)
- EMC9 (ER membrane protein complex subunit 9)
- NDUFA13 (NADH:ubiquinone oxidoreductase subunit A13)
- DPM2 (dolichyl-phosphate mannosyltransferase subunit 2, regulatory)
- TMEM175 (transmembrane protein 175)
- UBXN1 (UBX domain protein 1)
- PMPCA (peptidase, mitochondrial processing subunit alpha)
- CIAO3 (cytosolic iron-sulfur assembly component 3)
- DALRD3 (DALR anticodon binding domain containing 3)
- OXLD1 (oxidoreductase like domain containing 1)
- LAMTOR4 (late endosomal/lysosomal adaptor, MAPK and MTOR activator 4)
- B3GAT3 (beta-1,3-glucuronyltransferase 3)
- LRRC24 (leucine rich repeat containing 24)
- TAF6L (TATA-box binding protein associated factor 6 like)
- PIN1 (peptidylprolyl cis/trans isomerase, NIMA-interacting 1)
- RNF208 (ring finger protein 208)
- PCED1A (PC-esterase domain containing 1A)

Set: ARRDC1-AS1
